Organism: Homo sapiens
Source: Harmonizome dataset DGIdb Drug Targets 2026
Set type: drug
Association: protein-drug associations by data aggregation and curation
Measurement: association by data aggregation

Genes (9):
BCOR, PRKCB, PRKCG, PRKCA, PRKCE, JAK1, PRKCD, AKT1, PIK3CG

Set: ENZASTAURIN
Link: https://dgidb.org/results?searchType=drug&searchTerms=ENZASTAURIN
